microRNA set: uridine catabolic process (GO:0006218)
Species: Mus musculus
Database: miEAA, GO Annotations indirect mature

microRNAs (1):
mmu-miR-124-3p
